Organism: Xenopus tropicalis
Source: Gene Ontology annotations
Aspect: molecular function
Evidence codes: IBA biological aspect of ancestor; IEA electronic annotation

Genes annotated directly: enables, IEA (18):
dnah1, dnah10, dnah11, dnah12, dnah14, dnah2, dnah3, dnah5, dnah6, dnah7, dnah9, dnhd1, dync2h1, LOC100488102, LOC100488188, LOC100490346, LOC100497007, LOC100497531

Genes annotated directly: enables, IBA (8):
bicd2, ccdc88a, ccdc88b, ccdc88c, hook1, hook2, hook3, rilpl1

GO term: dynein light intermediate chain binding
Binding to a light intermediate chain of the dynein complex.
Identifier: GO:0051959
Parent terms: is a protein binding
